Organism: Homo sapiens
Source: Harmonizome dataset InterPro Predicted Protein Domain Annotations
Set type: protein domain
Association: protein-protein domain associations by sequence similarity to domain signatures
Measurement: association by computational motif search

Genes (28):
SSBP4, NOLC1, WDR26, PAFAH1B1, GID8, TAF5, DCAF1, ARMC9, TBL1X, TCOF1, RMND5B, SSBP3, CEP20, RANBP10, SSBP2, RANBP9, KATNAL2, NPAT, RELCH, SMU1, MKLN1, OFD1, TBL1XR1, CEP43, MAEA,
TBL1Y, RMND5A, WDR47

Set: LIS1 homology motif
Link: https://www.ebi.ac.uk/interpro/entry/IPR006594
